MIEN1 (Homo sapiens): relations recorded in curated interaction databases

MIEN1 interacts with ARID5A (IntAct/BioGRID) [PMID 32296183]; DDIT4L (IntAct/BioGRID) [PMID 32296183]; GORASP2 (IntAct/BioGRID) [PMID 32296183]; HDAC7 (IntAct/BioGRID) [PMID 32296183]; HIVEP1 (BioGRID) [PMID 32296183]; HLX (IntAct/BioGRID) [PMID 32296183]; HMGB1 (IntAct/BioGRID) [PMID 31694235]; HMGB2 (IntAct/BioGRID) [PMID 29721183, 31694235, 32867128]; MOV10 (BioGRID) [PMID 22658674]; NLGN3 (IntAct/BioGRID) [PMID 25464930]; NXF1 (BioGRID) [PMID 22658674]; PCBP4 (BioGRID) [PMID 33961781]; POU6F2 (IntAct/BioGRID) [PMID 32296183]; REL (IntAct/BioGRID) [PMID 25416956, 32296183]; RNF126 (BioGRID) [PMID 32296183]; SCCPDH (BioGRID) [PMID 26186194, 33961781]; TRIP6 (IntAct/BioGRID) [PMID 32296183]; VENTX (IntAct/BioGRID) [PMID 32296183]; ZBTB32 (IntAct/BioGRID) [PMID 32296183].